# hsa-miR-196a

Organism: Homo sapiens
Source: Harmonizome dataset TargetScan Predicted Conserved microRNA Targets
Set type: microRNA
Association: target gene-microRNA associations predicted using conserved miRNA seed sequences
Measurement: association by computational motif search

Genes (293):
PACRGL, EXOC8, HOXB7, CCDC47, HOXB8, NR2C2, GATA6, LRP1B, CREBL2, DCDC2, HOXA5, LGALS8, SLC9A6, HAND1, RAVER2, DDX19B, HOXC8, GLG1, POLR3D, SLC49A4, HOXA9, GLTP, VSNL1, RXFP2, DIP2A,
HOXB6, KCNJ2, DDX19A, PAPOLG, PTPRG, TAFA5, PHF20, KLHL23, PHOSPHO2-KLHL23, ZDHHC21, ACTR10, CASK, LRIG3, RCC2, NTN4, HOXA7, OTUD6B, TSPAN12, HP1BP3, ABL1, TRERF1, CDYL, TMX1, NEDD4L, SNTB2,
CALM1, ZMYND11, OPCML, EPHA7, MRS2, ZNF512, RGL2, LRIG2, MAP4K3, EEIG2, ING5, ATP8B4, ERG, EPS15, CDKN1B, HDX, ZNF354A, EPHA3, BIRC6, ABCB9, MBNL2, EPC2, TMEM245, EXOC5, TOX3,
COL1A2, SPTSSA, PBX1, CORIN, PPP6R2, CEP350, CALM3, NCS1, SSR1, ARHGEF38, SLC35D2, COL14A1, RSPO2, SUDS3, HMGA2, CPM, MGAT4A, SCHIP1, RASSF3, FAM241A, IQCJ-SCHIP1, CNTRL, GALC, RTL8A, NRAS,
COL3A1, CCNJ, RIOK3, ICOS, PAX7, AZI2, NXPE3, NKAPD1, SYT9, TGFBR3, VCF1, MAP3K1, TMEM143, HMGA1, YOD1, ARFIP2, ARHGAP28, FLRT1, ARHGEF15, KCNQ5, LORICRIN, NAP1L1, RTL8C, FOXO1, UHRF2,
EEA1, LTN1, PLEKHA8, LRRC4B, RTL8B, SMAD6, IGFBP3, SFMBT1, IGF2BP3, PARD6B, BNC2, CTDSP2, PBX3, AFF2, LRRTM3, SEMA3A, USP15, FAM169A, PDGFRA, KCTD21, SNX16, GPR156, NRXN1, OTX1, HABP4,
SERP1, ACSL6, MARS2, LCOR, PRUNE2, GSPT1, RAD23B, CDV3, SYNCRIP, NEURL1B, LCORL, E2F7, KCNE3, AQP4, RNF5, PALD1, NME4, KATNBL1, GPCPD1, ELF4, CDC34, GCNT4, SPRED1, TRANK1, CTPS1,
LIN28B, KLHDC8B, LIN28A, ZNF507, EEF2K, RANBP2, PLPP6, GAN, RAP1GAP2, OSMR, BCL11A, COL24A1, FOXP2, EYA4, SCRT1, CELF2, PRTG, CPD, BACH1, KMT5A, CBFA2T3, CLCN5, RASGRP1, CCM2L, DCAF15,
GAS7, ERLIN2, SLC30A6, RAPGEF5, RPGRIP1L, ZNF689, KDM5A, FNIP1, ACER2, IGDCC4, ZNF710, MAGT1, COL1A1, LARP4, PARP8, UBE2G2, SMARCC1, RGS6, GRPEL2, SMURF1, ZNF248, PPP1R15B, WDR37, FGF14, CDC25A,
NHS, ZNF200, CHRD, C1GALT1, USP31, ZCCHC3, SPINDOC, TMEM121B, NRK, EIF2S2, STEAP2, RALBP1, SOX11, FAXC, SLC2A12, IGF2BP1, GYG2, ADCY9, ARHGAP20, WIPF1, TEAD3, RANBP10, BPNT2, SOCS4, PCDH19,
DNAJC27, SLC31A1, CDC73, APBA1, SLC25A22, SLF2, SMCR8, YIPF6, ABL2, TMOD2, TSC1, NOL4L, RICTOR, FAM110B, DLGAP2, BCAT1, EBF1, ZNF81, B3GNT7, HOOK1, DOK6, ZNF148, TSPAN18, IGF1, MTMR3,
NEMP1, PPP1R16B, DOCK3, TAOK1, ZNF516, PEG10, MIEF1, SLC8A2, ZBTB39, BLOC1S6, BEND4, ZNF652, AAK1, SCRT2, ELK4, PCYT1B, TTL, FBXO45

Link: http://www.targetscan.org/cgi-bin/targetscan/vert_70/targetscan.cgi?mirg=hsa-miR-196a
